# ALX1 (ALX homeobox 1)

Organism: Homo sapiens
Source: ChEA3 tissue library, hematopoietic
Content: genes co-expressed with the factor in samples of this tissue

Co-expressed genes (300):
SLC35D3, MYOC, LGALSL, OR7E156P, EMILIN3, OTX2, ITGB3, SOX14, NKX6-1, KIF1A, C2CD4C, KCNS3, SOX2, HOXC13, DUSP9, PALM3, PEG10, TMEM54, GPRC5B, GPC4, EEF1A2, IRX2-DT, GPC3, POU5F1, CAP2,
COL2A1, GBX1, NKX2-2, CAMSAP3, SOX21, CASKIN1, ART5, SH2D5, SMIM10L2A, GABRA5, LINGO1, VAX2, TMEM59L, IGFBP7, SYPL2, HPCA, HSPB2-C11orf52, FNDC4, MYL9, SNX7, FGF14, FAM131C, PPIC, CALD1, RP11-178C3.8,
TRNP1, SHISA3, NNMT, RPRM, RP11-746P2.3, NALF2, PTPRU, PACSIN3, ELOVL2, C1QL1, ATP5F1AP2, WLS, GOLGA2P7, CCNO, LRRC32, PERP, VWA1, GRIN3B, VCL, CDC42EP5, SULF1, ELOVL4, CBARP, PCDH18, SALL3,
DAG1, ADIRF, C1QL4, NUAK1, CRYAB, GSTM3P1, PFN2, KRTAP1-1, CCN1, CYS1, IRS4, CTD-2207O23.10, HOXD13, PDLIM4, TREH, KITLG, RP11-468E2.2, SRC, PRIMA1, FGF7, EN1, DDTL, SMARCA1, C11orf87, DCN,
HOXC11, HSPA12A, CNN2P12, PLAAT1, PHLDA2, COL26A1, SIX2, TENM3, UCHL1, DKK3, CTHRC1, PITX2, MEIS3P2, ANXA2, CTC-260F20.3, HSPB8, KRT34, IGFBPL1, EVA1A, FOXD1, HOXC9, KRTAP1-5, PPP1R3C, LUM, BOK,
PTGS2, TMEM47, RNASEK-C17orf49, FA2H, SLC7A3, TRMT112P1, TPM1, SMTNL2, FLG, CD276, SLC26A10P, TUBB2B, ITGA2B, GNG13, INHBA, PRSS23, ENAH, GATA6, EFS, KRT16, CDR1, LHX2, RAB23, CDKN2A, DAZL,
EXT1, KDELR2, ARHGAP6, C5orf46, EXTL1, ANTXR1, TRPC4, ADCY6, HOXD8, TUBA1C, KCNJ4, AC007192.4, ATP6V1C2, CLIC4, EPB41L1, VWF, LOX, OLFML3, PCGF2, KHSRPP1, NCKAP1, PKM, CBS, HOXC10, LRRC69,
SDC2, ARHGAP21, RPL17-C18orf32, PEA15, GNG12, RPL4, DAB2IP, PRSS35, LGR4, LYPD6, SERPINH1, OR8B10P, S100A13, PGRMC1, DLX5, HOXD12, ARHGEF25, FOXD3, MYO10, OR5BE1P, MTND4LP9, PTMS, COL4A6, TNFRSF12A, RP5-1147A1.1,
ANKRD1, ELN, SCARF2, FTH1, SUMO2P7, USP12PY, SLC9A3P1, TRMT112P5, SEPTIN10, RP11-504E21.1, CDS1, RP5-1003J2.4, RP11-215I16.1, CSTB, AC006499.4, PPP4R4, PERM1, B3GNT2, FZD8, ZNF3, WDR1, APOA5, CAVIN3, ITGB5, RP11-822P1.1,
RIMS4, FEZF1, MTCO2P16, DSTN, AC114973.1, MYO1B, CDX2, THBS1, PCDHB5, C8orf48, FST, VPS37D, CHSY3, LMOD1, HS6ST2, CYB5R3, EFNA2, ASAP2, EFNB1, CCN3, GBX2, SPARC, PABPC5, RP11-235D19.4, AMOTL2,
PDLIM1P3, MDK, GPX8, RGS4, ZYX, C11orf96, CEP170B, OPCML, KISS1R, RP11-652G5.1, FBXO2, TEAD1, RHOD, FSTL1, PSAT1, FIBIN, AGBL5, NGF, NCS1, TRBV26OR9-2, FHOD3, LAPTM4B, CRYBB3, GJA1, LURAP1L,
FBXL7, PLS3, CPA6, COL5A2, HDLBP, AC004069.1, FOXE1, ACTA2, RP11-812E19.10, VEGFC, ERRFI1, FOXA1, POPDC3, NIPA2P2, DBN1, LIMS2, MFAP3L, SH2D7, SALL1, SERTAD4, CTD-2037K23.1, TCAM1P, COL4A1, ARSJ, LRIG3
